Transcription factor: sens (senseless)
Species: Drosophila melanogaster
Database: TFLink, small-scale evidence

Targets (2):
- ac (achaete): electrophoretic mobility shift assay [REDfly]; PMID 14665671, 20965965
- rho (rhomboid): electrophoretic mobility shift assay [REDfly]; PMID 20965965, 18694568
